actin filament network formation
Candida albicans SC5314, Gene Ontology annotations

The assembly of a network of actin filaments; actin filaments on different axes and with differing orientations are crosslinked together to form a mesh of filaments.

Identifier: GO:0051639
Synonyms: actin gel biosynthesis; actin gel formation
Parent terms: is a actin filament organization
Aspect: biological process
Evidence codes: IBA biological aspect of ancestor

Genes annotated directly (2):
- SAC6 (fimbrin): involved in, IBA
- ABP2 (Abp2p): involved in, IBA
